APC (APC regulator of Wnt signaling pathway)
Homo sapiens, TransmiR v3, ChIP-seq

Level 1: binding at a predicted promoter (35):
hsa-mir-4441, hsa-mir-3605, hsa-mir-548s, hsa-mir-7854, hsa-mir-10396a, hsa-mir-6777, hsa-mir-663a, hsa-mir-1234, hsa-mir-12136, hsa-mir-1303, hsa-mir-1302-10, hsa-mir-6505, hsa-mir-3128, hsa-mir-8075, hsa-mir-3648-2, hsa-mir-4660, hsa-mir-125b-1, hsa-mir-6846, hsa-mir-6724-3, hsa-mir-6859-2, hsa-mir-31, hsa-mir-4508, hsa-mir-6504, hsa-mir-5047, hsa-mir-3064,
hsa-mir-612, hsa-mir-3675, hsa-mir-2467, hsa-mir-1302-2, hsa-mir-33b, hsa-mir-4530, hsa-mir-5004, hsa-mir-1302-3, hsa-mir-10526, hsa-mir-4440

Level 2: binding at a promoter supported by high-throughput data (75):
- hsa-let-7a-1
- hsa-let-7a-2
- hsa-let-7d
- hsa-let-7f-1
- hsa-mir-100
- hsa-mir-1236
- hsa-mir-1248
- hsa-mir-1278
- hsa-mir-1288
- hsa-mir-1302-11
- hsa-mir-1304
- hsa-mir-1322
- hsa-mir-186
- hsa-mir-1914
- hsa-mir-21
- hsa-mir-30b
- hsa-mir-30d
- hsa-mir-3130-2
- hsa-mir-3146
- hsa-mir-3150a
- hsa-mir-3162
- hsa-mir-3163
- hsa-mir-3192
- hsa-mir-320b-2
- hsa-mir-324
- hsa-mir-33a
- hsa-mir-3651
- hsa-mir-3655
- hsa-mir-3677
- hsa-mir-3917
- hsa-mir-3940
- hsa-mir-4295
- hsa-mir-4435-2
- hsa-mir-4470
- hsa-mir-4482
- hsa-mir-4485
- hsa-mir-4512
- hsa-mir-4685
- hsa-mir-4723
- hsa-mir-4727
- hsa-mir-4730
- hsa-mir-4738
- hsa-mir-4748
- hsa-mir-4804
- hsa-mir-5089
- hsa-mir-5091
- hsa-mir-550a-1
- hsa-mir-5697
- hsa-mir-591
- hsa-mir-593
- hsa-mir-6124
- hsa-mir-632
- hsa-mir-636
- hsa-mir-638
- hsa-mir-647
- hsa-mir-6723
- hsa-mir-6759
- hsa-mir-6793
- hsa-mir-6806
- hsa-mir-6812
- hsa-mir-6816
- hsa-mir-6831
- hsa-mir-6844
- hsa-mir-6849
- hsa-mir-6859-1
- hsa-mir-6859-3
- hsa-mir-6875
- hsa-mir-6877
- hsa-mir-6878
- hsa-mir-6883
- hsa-mir-761
- hsa-mir-7705
- hsa-mir-937
- hsa-mir-939
- hsa-mir-940
